Organism: Homo sapiens
Source: DGIdb

Targets (4):
- DYRK3 (dual specificity tyrosine phosphorylation regulated kinase 3): inhibitor; GuideToPharmacology
- DYRK2 (dual specificity tyrosine phosphorylation regulated kinase 2): inhibitor; GuideToPharmacology
- DYRK1B (dual specificity tyrosine phosphorylation regulated kinase 1B): inhibitor; GuideToPharmacology
- DYRK1A (dual specificity tyrosine phosphorylation regulated kinase 1A): inhibitor; GuideToPharmacology

Compound: COMPOUND 3B [PMID: 23454515]
